Decreased circulating apolipoprotein C-II concentration
Homo sapiens, Human Phenotype Ontology gene annotations

The concentration of apolipoprotein C-II in the blood circulation is below the lower limit of normal.

Identifier: HP:0033983
Synonyms: Decreased apolipoprotein C-II concentration; Decreased apolipoprotein C-II level; Decreased apolipoprotein C-II level in blood; Decreased plasma apolipoprotein C-II; Reduced apolipoprotein C-II concentration; Reduced apolipoprotein C-II level
Parent terms: is a Decreased circulating apolipoprotein concentration

Genes with this phenotype in their diseases (1):
- APOC2 (apolipoprotein C2): familial apolipoprotein C-II deficiency (OMIM:207750, 11/11)
